Gene set: MP:0003216 absence seizures
Species: Mus musculus
Database: Enrichr library MGI Mammalian Phenotype 2017
Set type: genes associated with a phenotype

Genes (14):
Tef, Cacna2d2, C1qa, Gabrg2, Slc9a1, Gabra1, Mbp, Hcn2, Cacng2, Gabrd, Gria4, Gabbr1, Celf4, Ube3a
